loperamide
Homo sapiens, DSigDB

Evidence: approved drug, ChEMBL activity

Targets (6):
- CYP2D6 (cytochrome P450 family 2 subfamily D member 6 (gene/pseudogene)): Potency 25118.9 nM; AC50 25118.9 nM; Potency 15.8 nM; Potency 10000.0 nM
- TSHR (thyroid stimulating hormone receptor): Potency 1258.9 nM
- CYP3A4 (cytochrome P450 family 3 subfamily A member 4): Potency 5011.9 nM
- TEK (TEK receptor tyrosine kinase)
- MTOR (mechanistic target of rapamycin kinase): Potency 13091.8 nM; Potency 18492.7 nM
- TP53 (tumor protein p53): Potency 31622.8 nM
